# Allergen

Organism: Homo sapiens
Source: Human Protein Atlas

Genes (6):
BCL7B, TXN, NACA, MICU1, KRT6A, SART1
